Organism: Danio rerio
Source: ZFIN single-gene phenotypes, by affected structure or process
Aspect: biological process

Genes whose perturbation gives this phenotype (1):
- hup: (disrupted) hup<m568/m568> (AB) ZDB-PUB-970210-10; (disrupted) hup<m438/m438> (AB) ZDB-PUB-970210-10; (disrupted) hup<m420/m420> (AB) ZDB-PUB-970210-10

Further genes annotated to more specific terms (11):
bin1b, ddl, desma, foxn4, gja3, hnf1ba, kcnh6a, myh11a, pkd2, plekha7a, tnnt2a

Phenotype: regulation of muscle contraction
Any process that modulates the frequency, rate or extent of muscle contraction.
Identifier: GO:0006937
Parent terms: is a regulation of muscle system process
Regulates: regulates muscle contraction
Child terms with annotated genes: regulation of smooth muscle contraction (1); regulation of striated muscle contraction (10)
